protein targeting to membrane (GO:0006612)
Mus musculus, miEAA, GO Annotations indirect mature

microRNAs (105):
mmu-let-7b-5p, mmu-miR-10a-5p, mmu-miR-10b-5p, mmu-miR-1187, mmu-miR-1195, mmu-miR-1198-5p, mmu-miR-1199-5p, mmu-miR-124-3p, mmu-miR-1251-5p, mmu-miR-129-1-3p, mmu-miR-129-2-3p, mmu-miR-136-5p, mmu-miR-139-5p, mmu-miR-145a-5p, mmu-miR-149-5p, mmu-miR-15a-5p, mmu-miR-181a-5p, mmu-miR-1894-5p, mmu-miR-1896, mmu-miR-1933-3p, mmu-miR-199a-5p, mmu-miR-212-5p, mmu-miR-216b-5p, mmu-miR-223-3p, mmu-miR-224-5p,
mmu-miR-25-3p, mmu-miR-26a-5p, mmu-miR-297a-5p, mmu-miR-297b-5p, mmu-miR-297c-5p, mmu-miR-298-5p, mmu-miR-301b-3p, mmu-miR-3059-5p, mmu-miR-3064-5p, mmu-miR-3082-5p, mmu-miR-3085-3p, mmu-miR-3089-5p, mmu-miR-3094-5p, mmu-miR-30a-5p, mmu-miR-30b-5p, mmu-miR-30c-5p, mmu-miR-30d-5p, mmu-miR-30e-5p, mmu-miR-3104-3p, mmu-miR-32-5p, mmu-miR-329-3p, mmu-miR-335-3p, mmu-miR-339-5p, mmu-miR-340-5p, mmu-miR-342-3p,
mmu-miR-343, mmu-miR-344d-3p, mmu-miR-344e-3p, mmu-miR-344f-3p, mmu-miR-3473c, mmu-miR-3473d, mmu-miR-34b-5p, mmu-miR-362-3p, mmu-miR-363-3p, mmu-miR-367-3p, mmu-miR-376c-3p, mmu-miR-377-3p, mmu-miR-384-3p, mmu-miR-384-5p, mmu-miR-3971, mmu-miR-410-3p, mmu-miR-425-5p, mmu-miR-466a-5p, mmu-miR-466d-5p, mmu-miR-466e-5p, mmu-miR-466f-3p, mmu-miR-466g, mmu-miR-466i-3p, mmu-miR-466i-5p, mmu-miR-466k,
mmu-miR-466l-5p, mmu-miR-466m-3p, mmu-miR-466o-3p, mmu-miR-466p-5p, mmu-miR-467f, mmu-miR-493-3p, mmu-miR-511-3p, mmu-miR-5135, mmu-miR-541-5p, mmu-miR-574-5p, mmu-miR-665-3p, mmu-miR-669h-3p, mmu-miR-669k-3p, mmu-miR-674-5p, mmu-miR-692, mmu-miR-706, mmu-miR-709, mmu-miR-743a-3p, mmu-miR-743b-3p, mmu-miR-760-3p, mmu-miR-767, mmu-miR-770-5p, mmu-miR-7a-1-3p, mmu-miR-7a-2-3p, mmu-miR-7b-5p,
mmu-miR-804, mmu-miR-883a-5p, mmu-miR-9-5p, mmu-miR-92a-3p, mmu-miR-92b-3p
